GO term: blood vessel endothelial cell fate specification
Species: Gallus gallus
Database: Gene Ontology annotations
Description: The process involved in the specification of identity of a blood vessel endothelial cell. Once specification has taken place, a cell will be committed to differentiate down a specific pathway if left in its normal environment. A blood vessel endothelial cell is an endothelial cell of the vascular tree, which includes blood vessels and lymphatic vessels.
Identifier: GO:0097101
Parent terms: is a endothelial cell fate specification; part of blood vessel endothelial cell fate commitment
Child terms with annotated genes: endothelial tip cell fate specification (1)
Aspect: biological process
Evidence codes: IEA electronic annotation

Genes annotated directly (1):
- RBPJ (recombination signal binding protein for immunoglobulin kappa J region): involved in, IEA

Further genes annotated to more specific terms (1):
DLL1
